Phenotype: Spondyloepimetaphyseal dysplasia
Organism: Homo sapiens
Source: Human Phenotype Ontology gene annotations
Identifier: HP:0002651
Parent terms: is a Skeletal dysplasia

Genes with this phenotype in their diseases (17):
- ACAN (aggrecan): spondyloepimetaphyseal dysplasia, aggrecan type (OMIM:612813)
- AIFM1 (apoptosis inducing factor mitochondria associated 1): spondyloepimetaphyseal dysplasia, Bieganski type (OMIM:300232)
- B3GALT6 (beta-1,3-galactosyltransferase 6): B3GALT6-related spondylodysplastic Ehlers-Danlos syndrome (ORPHA:536467, very frequent); spondyloepimetaphyseal dysplasia with joint laxity, type 1, with or without fractures (OMIM:271640)
- BGN (biglycan): X-linked spondyloepimetaphyseal dysplasia (OMIM:300106)
- COL2A1 (collagen type II alpha 1 chain): spondyloepimetaphyseal dysplasia, Strudwick type (OMIM:184250)
- DDR2 (discoidin domain receptor tyrosine kinase 2): spondyloepimetaphyseal dysplasia-short limb-abnormal calcification syndrome (OMIM:271665)
- DDRGK1 (DDRGK domain containing 1): spondyloepimetaphyseal dysplasia, Shohat type (OMIM:602557)
- DYM (dymeclin): Dyggve-Melchior-Clausen disease (ORPHA:239, very frequent)
- EXOC6B (exocyst complex component 6B): spondyloepimetaphyseal dysplasia with joint laxity, type 3 (OMIM:618395)
- IARS2 (isoleucyl-tRNA synthetase 2, mitochondrial): cataract-growth hormone deficiency-sensory neuropathy-sensorineural hearing loss-skeletal dysplasia syndrome (OMIM:616007, 1/1)
- KIF22 (kinesin family member 22): Spondyloepimetaphyseal dysplasia with joint laxity, leptodactylic type (ORPHA:93360, frequent); spondyloepimetaphyseal dysplasia with multiple dislocations (OMIM:603546)
- MATN3 (matrilin 3): spondyloepimetaphyseal dysplasia, matrilin-3 type (OMIM:608728)
- MMP13 (matrix metallopeptidase 13): spondyloepimetaphyseal dysplasia, Missouri type (OMIM:602111)
- NANS (N-acetylneuraminate synthase): spondyloepimetaphyseal dysplasia, Genevieve type (OMIM:610442)
- PAPSS2 (3'-phosphoadenosine 5'-phosphosulfate synthase 2): spondyloepimetaphyseal dysplasia, PAPSS2 type (OMIM:612847)
- RSPRY1 (ring finger and SPRY domain containing 1): Progressive spondyloepimetaphyseal dysplasia-short stature-short fourth metatarsals-intellectual disability syndrome (ORPHA:457395, very frequent)
- TONSL (tonsoku like, DNA repair protein): spondyloepimetaphyseal dysplasia, sponastrime type (OMIM:271510)
